Charcot-Marie-Tooth disease axonal type 2L
Caenorhabditis elegans, Alliance of Genome Resources disease annotations

A Charcot-Marie-Tooth disease type 2 that has material basis in mutation in the HSPB8 gene.

Identifier: DOID:0110174
Synonyms: autosomal dominant Charcot-Marie-Tooth disease type 2L; axonal Charcot-Marie-Tooth disease, autosomal dominant, type 2L; axonal Charcot-Marie-Tooth neuropathy, type 2L; Charcot-Marie-Tooth disease, type 2L; CMT2L
Parent terms: is a Charcot-Marie-Tooth disease type 2; is a autosomal dominant disease
Evidence codes: IEA electronic annotation

Associated genes (5):
- hsp-25 (SHSP domain-containing protein): implicated via orthology, IEA based on HSPB8 (Hsa)
- hsp-12.1 (SHSP domain-containing protein): implicated via orthology, IEA based on HSPB8 (Hsa), Hsp67Bc (Dme)
- hsp-12.2 (Heat shock protein Hsp-12.2): implicated via orthology, IEA based on HSPB8 (Hsa), Hsp67Bc (Dme)
- hsp-17 (SHSP domain-containing protein): implicated via orthology, IEA based on Hsp67Bc (Dme)
- ZK1128.7 (SHSP domain-containing protein): implicated via orthology, IEA based on Hsp67Bc (Dme)
